Disease: IgG4-Related Sclerosing Disease
Species: Homo sapiens
Database: DisGeNET, all sources
UMLS: C3203653
Class: Disease or Syndrome

Score 0.1 to 0.3 (1):
LAT

Score below 0.1, mostly text-mined (29):
SMUG1 IL1B IL2 IL6 IL10 CCL18 TGFB1 ADA ANXA11 CCR8 ENO1 NR3C1 IFNG IL1A IL4 LTF PLA2G1B SDC1 VEGFA YWHAZ MARCO POSTN TNFSF13B TLR7 AICDA
SLAMF7 IL33 HT PLB1
